Organism: Xenopus tropicalis
Source: Alliance of Genome Resources disease annotations
Evidence codes: IEA electronic annotation

Associated genes (4):
- etfdh (electron transfer flavoprotein dehydrogenase): implicated via orthology, IEA based on ETFDH (Hsa), Etf-QO (Dme), etfdh (Dre)
- etfb (electron transfer flavoprotein subunit beta): implicated via orthology, IEA based on ETFB (Hsa)
- etfa (electron transfer flavoprotein subunit alpha): implicated via orthology, IEA based on ETFA (Hsa), etfa (Dre)
- slc25a32 (solute carrier family 25 (mitochondrial folate carrier), member 32): implicated via orthology, IEA based on FLX1 (Sce)

Disease: multiple acyl-CoA dehydrogenase deficiency
An inherited metabolic disorder characterized by the body's inability to break down proteins and fats to produce energy. It is a disorder of fatty acid, amino acid, and choline metabolism and has an autosomal recessive inheritance pattern. It has material basis in mutations in the ETFA, ETFB and ETFDH genes. It presents three clinical phenotypes: a neonatal-onset form with congenital anomalies (type I), a neonatal-onset form without congenital anomalies (type II), and a late-onset form (type III). The neonatal-onset forms are usually fatal.
Identifier: DOID:0060358
Synonyms: Electron Transfer Flavoprotein Deficiency; electron transfer flavoprotein ubiquinone oxidoreductase deficiency; ETHYLMALONIC-ADIPICACIDURIA; Ethylmalonic Adipic Aciduria; Ethylmalonic-Adipic Acidurias; MADD
Parent terms: is a mitochondrial metabolism disease; is a amino acid metabolic disorder
